15613424-Table2b
Homo sapiens, Harmonizome dataset GeneSigDB Published Gene Signatures

Study: PMID:15613424
Link: http://genesigdb.org/genesigdb/signaturedetail.jsp?signatureId=15613424-Table2b
Set type: PubMedID
Association: gene-PubMedID associations by PubMedID of publication reporting gene signature
Measurement: association by data aggregation

Genes (11):
CREM, CYP11B1, CYP21A2, GPC3, HSD3B1, INHA, NME1, PPM1A, RB1, S100B, STAR
